Organism: Homo sapiens
Source: Harmonizome dataset Biocarta Pathways
Set type: pathway
Association: protein-pathway associations from curated pathways
Measurement: association by literature curation

Genes (8):
- MMP14 (matrix metallopeptidase 14)
- MMP2 (matrix metallopeptidase 2)
- MMP9 (matrix metallopeptidase 9)
- RECK (reversion inducing cysteine rich protein with kazal motifs)
- TIMP1 (TIMP metallopeptidase inhibitor 1)
- TIMP2 (TIMP metallopeptidase inhibitor 2)
- TIMP3 (TIMP metallopeptidase inhibitor 3)
- TIMP4 (TIMP metallopeptidase inhibitor 4)

Gene set: inhibition of matrix metalloproteinases
Link: http://cgap.nci.nih.gov/Pathways/BioCarta/h_reckPathway
